# G2/M Checkpoints R-HSA-69481

Organism: Homo sapiens
Source: Enrichr library Reactome 2022
Set type: genes taking part in a curated pathway
Resource: https://reactome.org/download-data

Genes (148):
PSMD6 TP53 BABAM2 PSMD11 YWHAG CDC45 ORC6 RFC4 CDC6 PSMB8 RFC2 PSME2 SERPINA2 HUS1 RAD50 H4C15 RNF168 PSMD3 PSMB7 H2BC11 YWHAB RRAD TP53BP1 H2BC12 ORC5
YWHAH YWHAE BABAM1 REXO2 SLC25A2 RHNO1 CHEK2 BRCA1 SEM1 PSMA2 PSME1 EXO1 CDC7 UBA52 RAD9A PSMB5 RPA3 ATM CDC25C CDC25A RBBP8 WRN ABRAXAS1 DBF4 UBC
YWHAZ PSMA5 PSMC4 UBE2V2 YWHAQ MCM4 H2BC5 H2BC15 H2BC17 MCM8 PSMD9 PSMD13 H2BC13 PSMB10 ARTN H3-4 PSMC2 PSMD4 MDC1 H2BC21 POLR1B H2BC14 UBE2N RPS27A MRE11
PSMC6 H2BC4 PSMA6 RFC5 CDK2 RNF8 PSMD5 PSMD2 RAD17 UBB GTSE1 H2BC1 TOPBP1 PSMB2 RFC3 PSMB3 PSMD14 CHEK1 NSD2 PSMC3 KAT5 CCNB1 POLR1A PSME4 CCNB2
H2BC26 SLC25A15 H2BC3 RAD9B PIAS4 PSMB1 BRIP1 PSMA4 WEE1 RMI1 PSMA3 BLM TOP3A BRCC3 UIMC1 PSMD10 RMI2 PSMD7 ORC3 ATRIP H2AX H2BC9 PSMB9 PSMB4 PSMA8
PSMB6 MCM6 PSMC1 PSMA1 HERC2 PSMC5 BARD1 CDK1 PSME3 MCM5 ORC4 DNA2 MCM3 PSMF1 PKMYT1 MCM10 H2BC12L PSMA7 CLSPN PSMD12 MCM7 PSMB11 PSMD8
